Organism: Homo sapiens
Source: DisGeNET, all sources
Class: Disease or Syndrome; Congenital Abnormality

Score 0.1 to 0.3 (1):
- TMEM218 (transmembrane protein 218)

Score below 0.1, mostly text-mined (8):
- GDNF (glial cell derived neurotrophic factor)
- ATP6V1B1 (ATPase H+ transporting V1 subunit B1)
- FCN1 (ficolin 1)
- INSR (insulin receptor)
- LAMA2 (laminin subunit alpha 2)
- PAX2 (paired box 2)
- PKHD1 (PKHD1 ciliary IPT domain containing fibrocystin/polyductin)
- RET (ret proto-oncogene)

Disease: Medullary sponge kidney
UMLS: C0022681
